Organism: Homo sapiens
Source: ChEA3 tissue library, lymphatic
Content: genes co-expressed with the factor in samples of this tissue

Co-expressed genes (300):
TRIM63, DBH, FXYD6-FXYD2, PPP1R3F, TRAV16, MYL2, RPS16, TRAV8-2, EPO, IGHV5-51, RP11-296A16.1, PABPN1L, PRPH, RP11-497J7.2, RP11-730G20.2, UNC45B, TH, NRAP, INMT-MINDY4, RASGEF1C, AMPD1, RP5-874C20.8, DEFB124, GFAP, ASIP,
BEGAIN, LA16C-60H5.7, S100A6, RP11-146E13.5, SPMIP6, ARPC4-TTLL3, XIRP2, FRMPD4, IGLV8-61, RP11-578F21.6, MCF2, PFN4, YPEL4, S100A9, RPL28, PGC, ANKZF1, ZNF833P, SLN, VASP, GLYATL2, DYRK4, SYN1, PTPRN, LRRC23,
FGF16, FAIM2, PHF24, MAP1LC3C, ACTN2, CD81, TMEM59, MKX, AUP1, EFHB, RXFP1, CNGB1, LYG1, TEX264, CFAP46, IRX6, PCYT1B, MAP7D1, TJAP1, LMTK3, STX4, SMIM26, XPNPEP2, KCNQ4, PTHLH,
PSD, UBE2M, ACAP1, HFM1, ILKAP, TNNI1, WASHC3, MYF6, RNF130, TMEM258, RP3-369A17.6, C3, PPP1R35, TNNT2, EBF3, ADGRB3, AC007192.4, NCAPH2, NOS2, MTIF3, XAB2, AQP11, C7, TDRD3, KLHL30,
MFGE8, PMF1-BGLAP, TMIGD3, LGALS12, RNF25, RARRES2, FCN3, NPM2, CTD-2369P2.10, SH3GL1P3, TMEM87A, EIF1, DNAAF11, PARP6, RNF167, AC002985.3, TREM2, KCNK2, ZNF569, DDX24, ZNF34, LPCAT4, TMEM255A, FMO2, AC008074.1,
AMPH, ATP5MF-PTCD1, OSMR, ZNF143, RP11-434D12.1, CHURC1-FNTB, SPAG4, ZMYND10, NDUFV2, LMNTD2, ACTR5, WDTC1, ILDR1, LRRC24, CLASRP, GRIP1, PSME1, LIX1L, PLCG1, LXN, CCDC154, ZNF335, BPIFB1, RP11-762I7.5, CCDC146,
ANXA11, SFTPB, THYN1, HCN2, SPIN2A, TMCO6, RP11-159D12.5, AIMP1, SUGP1, SEPTIN3, LDB1, NOP10, DUS2, SLC4A3, MYBPC2, RANGAP1, ATOX1, ACOXL, ASB9, PARD6A, C5orf34, ATP2C2, ATRIP, ZNF653, ZNF18,
NHEJ1, TRDN, RP1-130H16.18, GFI1B, MBD2, TNNI2, GAL3ST1, SGSM3, KRABD3, DALRD3, CAPRIN2, VIPR1, C11orf52, PNPLA4, ZFP37, RP11-286N22.8, CCDC136, HS3ST2, GRIN2C, PRDX5, GRIK5, IFT27, NFRKB, ANKRD23, FMNL1,
LOC102724594, CARMIL3, MOK, PRMT1, PEX1, SLC29A2, DAZAP1, OPTN, RP11-793H13.10, LRRC56, CEP131, DPH5, TRIM9, GEM, RAD52, APOBEC3H, BST2, SPSB4, CHD3, METTL9, RP11-343C2.11, SPAG7, PIWIL4, DRC10, HPGDS,
EBF4, PPIB, COX7A2, ZNF410, ZNF530, MUTYH, STUB1, RP11-195F19.5, APIP, MISO1, RASGRP2, ZFP91-CNTF, TEN1, TRAF3IP2, RBM19, TMEM18, ZNF540, SFTPA1, HELQ, EIF2D, BAG3, RAP1A, TRAPPC1, CHD4, TDRD7,
SNRPD2, CAST, MIR1199, OVGP1, HAUS8, ZNF572, PTPN23, FAM161B, CNTN4, NTHL1, CAMTA2, ZNF76, NAE1, RPS6KB2, IL20RA, DNAJC4, SLC4A1AP, TFPT, FBH1, TTYH1, SNF8, CECR2, CACNA1S, SYT5, TLE5,
FGF7, IFFO1, FXR2, TNNT1, JMJD6, SAFB, CCDC61, FAM91A3P, PIP4P2, B4GALNT4, KRT72, SUN2, AZIN2, FUBP3, CNOT3, DOC2A, FAM110A, P3H3, MAPRE3, PMM1, ZNF593, CCDC124, FAM204A, TMEM219, TNFRSF6B

Transcription factor: TFAP2E (transcription factor AP-2 epsilon)
